guanylate kinase-associated protein clustering
Macaca mulatta, Gene Ontology annotations

The clustering process in which guanylate kinase-associated proteins (GKAPs) are localized to distinct domains in the cell membrane. GKAP facilitates assembly of the post synaptic density of neurons.

Identifier: GO:0097117
Synonyms: GKAP clustering
Parent terms: is a protein localization to membrane; part of postsynaptic membrane organization
Aspect: biological process
Evidence codes: IEA electronic annotation

Genes annotated directly (1):
- SHANK3 (SH3 and multiple ankyrin repeat domains 3): involved in, IEA
